regulation of systemic arterial blood pressure by circulatory renin-angiotensin (GO:0001991)
Mus musculus, miEAA, GO Annotations indirect mature

microRNAs (1):
mmu-miR-3065-5p
